Gene set: Vohwinkel syndrome
Species: Homo sapiens
Database: Enrichr library Rare Diseases AutoRIF ARCHS4 Predictions
Set type: genes associated with a disease
Resource: https://amp.pharm.mssm.edu/geneshot/

Genes (200):
SERPINB13 PI3 KCTD11 CALML5 KRT14 RNF39 KLK13 DEFB4B LCE1E CALML3 PPL PNLIPRP3 MPZL2 TMPRSS11D ANXA8L1 SPRR2G MICALL1 ZNF750 IVL SBSN ADGRF4 DSG1 CLTB S100A14 KRT15
LGALS7B LY6D WFDC5 SPRR2A HR CASP14 GJB2 ZDHHC5 ARHGEF5 CWH43 ABCA12 SNX33 MINK1 IL36G AHNAK2 COL17A1 DSC3 SPRR2D DMKN BNC1 KRT75 EVPL KRT6A SACK1C BPIFC
IFFO2 C1orf116 LCE1F SULT2B1 S100A7A LAMA3 TNS4 S100A7 LCE2C PGLYRP4 GJB6 KRT2 ALOX12B SERPINB12 SPRR1A LCE6A FERMT1 ZNF185 ALOXE3 A2ML1 SDC1 PPARD PTHLH LGALS7 SACK1B
FLG PSAPL1 CRYBG2 KPRP IRF6 KLK5 FGFBP1 LCE1A SERINC2 KLK10 NCCRP1 LAD1 DSC1 SPRR4 KRT1 LCE2D CSTA PSORS1C2 IL20RB KCNK7 SERPINB5 LAMB3 CBLC STK24 ANXA8
TMBIM1 CDSN KLK8 LCE3D CAST POF1B TGM3 TP63 IL36RN NIPAL4 ALS2CL DEFB4A EHF FAM25A DSG3 SLC10A6 PGLYRP3 SLURP1 FOSL2 LCE1C KRT79 GJB3 LCE2A LCE2B KPLCE
ASPRV1 PKP3 AWAT2 CAPN1 AQP3 PKP1 RP1-20N18.10 GPR87 TRIM29 SERPINA12 TGM1 KRT6C MTRNR2L2 CERS3 KRTDAP SPINK5 TINAGL1 CDH3 SPRR2B KRT16 KLF5 WFDC12 PLCH2 KRT16P3 KRT5
TGFA GRHL3 KRT10 CLCA2 LYPD3 DUOXA1 SCEL SPRR2E KLK7 LY6G6C LAMC2 SFN RAB25 PLA2G4F KRT17 KRT6B SH3RF2 CNFN KRT77 EPHX3 PERP LCE1B SERPINB4 IL37 PLA2G2F
CTC-518B2.8 CST6 NDRG1 DSP SPRR2F FAT2 SPRR1B GJB5 CLDN1 DUSP7 FOXN1 CAPNS2 FLG2 TACSTD2 CRYBG1 SACK1G CNOT12 NECTIN1 JUP ITPKC GJB4 DSC2 LORICRIN RARG PLA2G4E
